Gene set: STT3B-CDG ORPHA:370924
Species: Homo sapiens
Database: Enrichr library Orphanet Augmented 2021
Set type: genes associated with a disease
Resource: http://www.orphadata.org/

Genes (101):
ABCE1, API5, ASCC3, ATP13A3, BZW1, CAND1, CANX, CAPRIN1, CARNMT1, CCT8, CDC23, CDV3, CNOT1, COPB1, DDX21, DDX3X, DESI2, DHX15, DHX9, EIF2A, EIF3A, EIF3E, EIF4G2, ELMOD2, EPRS1,
ETAA1, ETF1, G3BP1, GALNT1, GDI2, GTF3C3, HEATR1, HNRNPK, HS2ST1, IARS1, IARS2, IDE, IPO7, LMAN1, LRPPRC, MAGT1, MCMBP, MIER3, MTREX, NAA50, NARS1, NDC1, NEDD1, NUP160, NUP205,
NUP54, NUS1, OXSR1, PANK3, PDCD6IP, PDIA6, PDS5A, PI4K2B, POLR2B, PPP1CC, PPP4R2, PPP6R3, PRPF40A, PRRC1, RBM27, RPN2, RRN3, SHLD2, SLC30A5, SLC30A6, SMARCAD1, SP3, SRP72, STT3A, STT3B,
TCEA1, TM9SF2, TM9SF3, TMED10, TMED2, TMED7, TMPO, TNPO1, TOMM70, TOPBP1, TRAM1, TRUB1, UBA2, UBA6, UBE3C, UBQLN1, UGGT1, USO1, WDR36, XPO1, XPOT, XRCC5, YME1L1, ZDHHC20, ZMPSTE24,
ZNF146
